Organism: Arabidopsis thaliana
Source: Gene Ontology annotations
Aspect: biological process
Evidence codes: IDA direct assay; IEA electronic annotation

Genes annotated directly (4):
- IP5PI (inositol polyphosphate 5-phosphatase I): acts upstream of or within, IDA PMID:11402208
- 5PTase12 (Endonuclease/exonuclease/phosphatase family protein): acts upstream of or within, IDA PMID:15574849
- 5PTase14 (endonuclease/exonuclease/phosphatase family protein): acts upstream of or within, IDA PMID:15574849 | involved in, IEA
- 5PTASE13 (Endonuclease/exonuclease/phosphatase family protein): acts upstream of or within, IDA PMID:15574849 | involved in, IEA

Further genes annotated to more specific terms (25):
- AT1G58643 (Inositol-pentakisphosphate 2-kinase family protein)
- Mik (pfkB-like carbohydrate kinase family protein)
- IPK2BETA (inositol polyphosphate kinase 2 beta)
- NUDT18 (nudix hydrolase homolog 18)
- AT1G59312 (Inositol-pentakisphosphate 2-kinase family protein)
- NUDT12 (nudix hydrolase homolog 12)
- AT4G08170 (Inositol 1,3,4-trisphosphate 5/6-kinase family protein)
- IPK2a (inositol polyphosphate kinase 2 alpha)
- AT3G01310 (Phosphoglycerate mutase-like family protein)
- NUDT17 (nudix hydrolase homolog 17)
- NUDT16 (nudix hydrolase homolog 16)
- MIPS2 (myo-inositol-1-phosphate synthase 2)
- CVP2 (DNAse I-like superfamily protein)
- IP5PII (myo-inositol polyphosphate 5-phosphatase 2)
- AT1G58936 (Inositol-pentakisphosphate 2-kinase family protein)
- NUDT4 (nudix hydrolase homolog 4)
- NUDX13 (nudix hydrolase homolog 13)
- AT4G33770 (Inositol 1,3,4-trisphosphate 5/6-kinase family protein)
- NUDT21 (nudix hydrolase homolog 21)
- IPK1 (inositol-pentakisphosphate 2-kinase 1)
- AT5G15070 (Phosphoglycerate mutase-like family protein)
- MIPS1 (myo-inositol-1-phosphate synthase 1)
- ITPK4 (inositol 1,3,4-trisphosphate 5/6-kinase 4)
- ITPK1 (Inositol 1,3,4-trisphosphate 5/6-kinase family protein)
- AT5G60760 (P-loop containing nucleoside triphosphate hydrolases superfamily protein)

GO term: inositol phosphate metabolic process
The chemical reactions and pathways involving inositol phosphate, 1,2,3,4,5,6-cyclohexanehexol, with one or more phosphate groups attached.
Identifier: GO:0043647
Synonyms: inositol phosphate metabolism
Parent terms: is a organophosphate metabolic process; is a polyol metabolic process
Child terms with annotated genes: inositol trisphosphate metabolic process (7); inositol phosphate biosynthetic process (14); diphosphoinositol polyphosphate metabolic process (7); inositol phosphate catabolic process (7)
